Aphasia, Progressive
Homo sapiens, DisGeNET, all sources

UMLS: C0338457
Class: Mental or Behavioral Dysfunction

Score 0.3 or more (2):
L1CAM PLAT

Score below 0.1, mostly text-mined (8):
APOE, BRCA2, FANCD2, GRN, PSEN1, SNCA, C9orf72, KIF24
